ZNF524 (zinc finger protein 524)
Homo sapiens, ChEA3 tissue library, heart

Content: genes co-expressed with the factor in samples of this tissue

Co-expressed genes (300):
MAP1LC3A, MAF1, FBXL15, BORCS6, TUSC2, AURKAIP1, PRADC1, SSNA1, MRPL41, NR1H2, AGPAT2, ZNF358, CCDC107, CCND3, NENF, CIAO2B, SIGIRR, AIP, MYPOP, TST, CLTB, RHOD, FASTK, RPS19BP1, FBXW5,
DCXR, LSM10, MZT2B, SMIM29, CPTP, SURF1, C16orf86, MRPL12, NDUFAF8, NDUFB7, PSMB10, DGCR6L, HDAC11, MRPS24, LAMTOR1, NME3, SLC66A2, TSSC4, COMTD1, SPSB3, INPP5K, BCL7B, RPP25L, NDUFA13, TMEM109,
TCF15, POLR2J, PWWP2B, CDK2AP2, INAFM1, DOHH, MRPL24, AVPR2, VPS4A, GADD45GIP1, CDIPT, TREX1, ABHD14A, UBL4A, TMEM204, ANTKMT, SOX18, CUEDC1, GTPBP6, SDHAF1, CENPB, BTBD6, MCRIP2, TNFSF12, CLEC3B,
GSDMD, ACADS, GAS2L1, DPP7, ATG4D, MRPL54, NDUFB2, PAM16, NDUFA11, VAMP5, REX1BD, COX14, SERP2, TMEM203, TMEM205, METTL26, FAM89B, SPR, ABTB1, SLX9, CST3, B3GALT4, ATP5F1D, ZNF865, MARCHF2,
KANK3, PARP10, FAM3A, PTGES2, COX4I2, MIGA2, THEM6, NPDC1, CHCHD10, CHCHD2, MRPL38, BAD, MBD3, MAPK11, ECHS1, SLC39A3, ESRRA, NHERF2, FLOT1, NAXE, JOSD2, NINJ1, MCRIP1, COX4I1, CHADL,
HINT2, PTPRCAP, C8orf82, TP53I13, S1PR4, HAX1, ZFTRAF1, KRT10, TOM1, DUSP23, PREB, MRPL34, NDUFS8, NDUFA8, LIN7B, AL513523.1, AL513523.2, RABEP2, STX10, PLEKHF1, NAA38, SHARPIN, EIF4EBP3, CLPP, C11orf68,
CISD3, WDR83OS, LRP3, EGFL7, PHF1, SPRYD3, MRPS18A, PHETA1, GCAT, C1QTNF5, ZER1, MACROD1, CCDC85B, SLC25A28, TCAP, ACOT8, MSRB2, CLDN5, URM1, ZNF768, ABHD8, ATP5MC1, MRPS12, COX6A2, WDR45,
TESK1, UBL5, SNRNP25, GNA11, MRPL40, VPS28, EXOC3L1, TLE5, FBXW4, HACL2, IFRD2, A4GALT, CHLSN, MICOS13, NDUFB11, DCTN3, USF2, PEF1, NDUFB8, CD320, RILP, FAM234A, RSAD1, HRAS, LTC4S,
CYC1, ITPK1, SELENOO, VEGFB, GIMAP1-GIMAP5, RAMP3, GLI4, RNF208, SLC25A11, HTRA3, C19orf53, UQCRQ, POMGNT2, HPCAL1, TNIP2, NDUFB10, OXLD1, FKBP2, NUDT8, MCAT, RPSAP70, EMC6, DYNC2I2, ISOC2, DHRS4L2,
ATP6V0B, ECSIT, COX6B1, EEFSEC, HIGD1B, CIAO3, GHDC, ASB13, NDUFS3, TPRA1, MRM1, PIM3, DUSP26, GUK1, NDUFAF3, ZNHIT1, VSIR, BSG, PIN1, AIFM2, IFI35, SF3B5, ZMAT5, CCDC106, FLYWCH2,
SELENOW, SDR39U1, CSDC2, CRELD1, HSF1, MAP3K10, MPG, PTGDS, SERPINB6, FAM167B, MRPL43, GYPC, PLPP7, UBTD1, ZFAND2B, ICAM3, CCM2, NUDT16L1, PNPLA2, CTSD, TFEB, ALKBH7, DOK7, SLC2A4RG, UCK1,
BCAT2, TMEM120A, TWF2, CYSTM1, ADAM15, BCS1L, S100A1, UQCR11, HMOX2, FXYD1, FO538757.1, PRR14, CUEDC2, PPP1R12C, GPX1, TAFAZZIN, MRPL28, TNNI3, MZT2A, SGTA, GTF3A, STOML1, METRN, UQCC4, ENTPD6
